GO term: mitotic G2/M transition checkpoint
Species: Mus musculus
Database: Gene Ontology annotations
Description: A cell cycle checkpoint that detects and negatively regulates progression from G2 to M phase as part of a mitotic cell cycle.
Identifier: GO:0044818
Parent terms: is a mitotic cell cycle checkpoint signaling; is a negative regulation of G2/M transition of mitotic cell cycle
Child terms with annotated genes: mitotic G2 DNA damage checkpoint signaling (41); mitotic DNA replication checkpoint signaling (9)
Aspect: biological process
Evidence codes: IBA biological aspect of ancestor; IEA electronic annotation; IMP mutant phenotype; ISO sequence orthology; ISS sequence or structural similarity; NAS non-traceable author statement

Genes annotated directly (17):
- Abraxas1 (BRCA1 A complex subunit): involved in, NAS PMID:22369660
- Atr (ataxia telangiectasia and Rad3 related): involved in, ISO
- Babam1 (BRISC and BRCA1 A complex member 1): involved in, NAS PMID:22369660
- Babam2 (BRISC and BRCA1 A complex member 2): involved in, NAS PMID:22369660
- Bard1 (BRCA1 associated RING domain 1): involved in, NAS PMID:22369660
- Brca1 (breast cancer 1, early onset): acts upstream of or within, IMP PMID:15254237 | involved in, NAS PMID:22369660; IBA
- Brcc3 (BRCA1/BRCA2-containing complex, subunit 3): involved in, NAS PMID:22369660
- Chfr (checkpoint with forkhead and ring finger domains): involved in, ISS; IBA; IEA; ISO
- Etaa1 (Ewing tumor-associated antigen 1): acts upstream of or within, ISO | involved in, IEA; ISO
- Inip (INTS3 and NABP interacting protein): involved in, ISO
- Mre11a (MRE11A homolog A, double strand break repair nuclease): involved in, NAS PMID:22369660
- Nabp1 (nucleic acid binding protein 1): involved in, ISS; IBA; IEA; ISO
- Nabp2 (nucleic acid binding protein 2): involved in, ISS; IBA; IEA; ISO
- Nbn (nibrin): involved in, NAS PMID:22369660
- Rad50 (RAD50 double strand break repair protein): involved in, NAS PMID:22369660
- Rbbp8 (retinoblastoma binding protein 8, endonuclease): involved in, NAS PMID:22369660
- Uimc1 (ubiquitin interaction motif containing 1): involved in, NAS PMID:22369660

Genes annotated directly: involved in, ISS; IEA; ISO (4):
Chek1, Cdk5rap3, Ints3, Pabir1

Complexes and other annotated entities (2):
- BRCA1-A complex: involved in, NAS PMID:22369660
- BRCA1-C complex: involved in, NAS PMID:22369660

Further genes annotated to more specific terms (36):
- Atm (ataxia telangiectasia mutated)
- Blm (Bloom syndrome, RecQ like helicase)
- Brcc3dc (BRCA1/BRCA2-containing complex, subunit 3, domain containing)
- Brsk1 (BR serine/threonine kinase 1)
- Ccng1 (cyclin G1)
- Cdc14b (CDC14 cell division cycle 14B)
- Cdk1 (cyclin dependent kinase 1)
- Cdkn1a (cyclin dependent kinase inhibitor 1A)
- Clspn (claspin)
- Creb3l1 (cAMP responsive element binding protein 3-like 1)
- D7Ertd443e (DNA segment, Chr 7, ERATO Doi 443, expressed)
- Donson (downstream neighbor of SON)
- Dtl (denticleless E3 ubiquitin protein ligase)
- Foxn3 (forkhead box N3)
- Foxo4 (forkhead box O4)
- Fzr1 (fizzy and cell division cycle 20 related 1)
- Hus1 (HUS1 checkpoint clamp component)
- Hus1b (HUS1 checkpoint clamp component B)
- Ier3 (immediate early response 3)
- Mbd4 (methyl-CpG binding domain protein 4)
- Mbtps1 (membrane-bound transcription factor peptidase, site 1)
- Mbtps2 (membrane-bound transcription factor peptidase, site 2)
- Mrnip (MRN complex interacting protein)
- Nae1 (NEDD8 activating enzyme E1 subunit 1)
- Nop53 (NOP53 ribosome biogenesis factor)
- Plk1 (polo like kinase 1)
- Rad17 (RAD17 checkpoint clamp loader component)
- Rint1 (RAD50 interactor 1)
- Syf2 (SYF2 homolog, RNA splicing factor (S. cerevisiae))
- Taok1 (TAO kinase 1)
- Taok2 (TAO kinase 2)
- Taok3 (TAO kinase 3)
- Ticrr (TOPBP1-interacting checkpoint and replication regulator)
- Topbp1 (topoisomerase (DNA) II binding protein 1)
- Trim39 (tripartite motif-containing 39)
- Zfp830 (zinc finger protein 830)
